Organism: Rattus norvegicus
Source: SMPDB, Enrichment Map gene sets
Note: members projected from human orthologs

Genes (19):
Gls2 Gpt Gss Gad1 Abat Cps1 Glud1 Ppat Qars1 Gnpnat1 Got2 Gclc Cad Gsr Gmps Gclm Nagk Aldh5a1 Gfpt1

Pathway: 2-Hydroxyglutric Aciduria (D and L Form)
Identifier: SMP0000136
